TGFBR2
Homo sapiens, Harmonizome dataset Kinase Library Serine Threonine Kinome Atlas

transforming growth factor, beta receptor II (70/80kDa). This gene encodes a member of the Ser/Thr protein kinase family and the TGFB receptor subfamily. The encoded protein is a transmembrane protein that has a protein kinase domain, forms a heterodimeric complex with another receptor protein, and binds TGF-beta. This receptor/ligand complex phosphorylates proteins, which then enter the nucleus and regulate the transcription of a subset of genes related to cell proliferation. Mutations in this gene have been associated with Marfan Syndrome, Loeys-Deitz Aortic Aneurysm Syndrome, and the development of various types of tumors. Alternatively spliced transcript variants encoding different isoforms have been characterized. [provided by RefSeq, Jul 2008] (NCBI Entrez Gene Database, 7048)

Set type: kinase
Association: substrate-kinase associations from high-thorughput phosphoproteomics data
Measurement: protein phosphorylation by PSPA

Genes (100):
CENPF, PRKAB2, LMO7, PPP1R18, MFF, BACE2, NECTIN4, TEPSIN, CEP68, AKAP13, CD5, TTN, HNRNPA1L2, PSIP1, CABIN1, RASIP1, SPAG9, WIZ, BCR, UBE2O, STX7, CIT, TJP1, MKI67, RNF10,
PIGR, PABPC1L2B, SFPQ, MYO18A, LTV1, ABR, MAGI3, CWF19L2, YIPF5, SUDS3, RALGAPB, ARFIP2, IGF1R, PABPC4, AHNAK, MICAL3, PTPRF, MLPH, COL1A1, CERT1, GRB2, ICE1, NHSL2, PABPC1, BTBD7,
SEC61A1, TICRR, RSF1, NCAPH2, PHF3, CNOT12, MAT2B, AQP8, TP53BP1, FLNA, EPB41L4A, HNRNPA1, HNRNPA3, FANCA, VPS13B, FKBP15, MAP1A, CCP110, PPP1R13L, RIN1, ABLIM3, WDR17, ANAPC5, RIF1, SRRM2,
LMNA, UBR4, CAPZB, EIF3A, NEDD4L, PARD3B, BPTF, ZNF407, DEF6, PIEZO2, CTTN, TRPM7, NCAPH, CEP170, STAB2, CLK2, MTCL2, ARFGEF1, ARFGEF2, DMTN, RELCH, LOC113230, SPECC1, RHBDF2, TXNDC17
